Cell type: Naive double-positive T cell, Liver, Hepatocellular Carcinoma
Species: Homo sapiens
Database: CellMarker 2.0
Papers: Understanding initiation and progression of hepatocellular carcinoma through single cell sequencing. Biochimica et biophysica acta. Reviews on cancer 2022 (PMID 35304295)
Tissue: Liver
Condition: Hepatocellular Carcinoma

Marker genes (4):
- CCR7 (C-C motif chemokine receptor 7): review (PMID 35304295)
- FTH1 (ferritin heavy chain 1): review (PMID 35304295)
- GPR183 (G protein-coupled receptor 183): review (PMID 35304295)
- ZFP36L2 (ZFP36 like 2 zinc finger CCCH-type): review (PMID 35304295)
